Organism: Homo sapiens
Source: miEAA, GO Annotations indirect mature

microRNAs (488):
hsa-miR-6819-5p hsa-miR-30c-5p hsa-miR-4282 hsa-miR-512-5p hsa-miR-940 hsa-miR-8070 hsa-miR-186-3p hsa-miR-361-5p hsa-miR-3674 hsa-miR-139-3p hsa-miR-1279 hsa-miR-15a-5p hsa-miR-4447 hsa-miR-194-3p hsa-miR-454-3p hsa-miR-3914 hsa-miR-1233-5p hsa-miR-519d-5p hsa-miR-449c-5p hsa-miR-4470 hsa-miR-4472 hsa-miR-1226-5p hsa-miR-2467-3p hsa-miR-215-3p hsa-miR-4428
hsa-miR-1256 hsa-miR-1-3p hsa-miR-576-3p hsa-miR-9-5p hsa-miR-935 hsa-miR-3126-5p hsa-miR-6863 hsa-miR-6758-3p hsa-miR-6757-3p hsa-miR-629-5p hsa-miR-3175 hsa-miR-5702 hsa-miR-6893-5p hsa-miR-1207-5p hsa-miR-186-5p hsa-miR-4465 hsa-miR-4775 hsa-miR-3609 hsa-miR-555 hsa-miR-6778-5p hsa-miR-4721 hsa-miR-22-3p hsa-miR-195-5p hsa-miR-6891-3p hsa-miR-939-3p
hsa-miR-101-3p hsa-miR-196a-5p hsa-miR-1273h-5p hsa-miR-6079 hsa-miR-627-3p hsa-miR-6870-5p hsa-miR-1470 hsa-miR-6766-5p hsa-miR-3689a-3p hsa-miR-4533 hsa-miR-4656 hsa-miR-3149 hsa-miR-616-5p hsa-miR-92b-3p hsa-miR-3677-5p hsa-miR-3179 hsa-miR-130b-5p hsa-miR-4694-3p hsa-miR-124-3p hsa-miR-6873-5p hsa-miR-6749-3p hsa-miR-494-3p hsa-miR-3163 hsa-miR-5584-5p hsa-miR-3154
hsa-miR-4328 hsa-miR-6780a-5p hsa-miR-4749-3p hsa-miR-877-3p hsa-miR-6838-5p hsa-miR-92b-5p hsa-miR-374a-3p hsa-miR-130b-3p hsa-miR-372-5p hsa-miR-5093 hsa-miR-4435 hsa-miR-6885-5p hsa-miR-6755-5p hsa-miR-6807-3p hsa-miR-26a-5p hsa-miR-4433b-3p hsa-miR-6801-5p hsa-miR-3153 hsa-miR-1296-3p hsa-miR-335-5p hsa-miR-6739-5p hsa-miR-1322 hsa-miR-1238-5p hsa-miR-16-5p hsa-miR-3184-5p
hsa-miR-4688 hsa-miR-4739 hsa-miR-23b-3p hsa-miR-21-5p hsa-miR-8061 hsa-miR-519d-3p hsa-miR-6779-5p hsa-miR-26b-5p hsa-miR-342-5p hsa-miR-1295b-3p hsa-miR-3665 hsa-miR-4286 hsa-miR-296-3p hsa-miR-7112-5p hsa-miR-589-5p hsa-miR-190a-3p hsa-miR-8081 hsa-miR-3160-3p hsa-miR-4779 hsa-miR-371b-5p hsa-miR-4505 hsa-miR-4715-3p hsa-miR-637 hsa-miR-370-3p hsa-miR-4768-3p
hsa-miR-4473 hsa-miR-5580-3p hsa-miR-34c-3p hsa-miR-651-3p hsa-miR-6754-5p hsa-miR-6769a-3p hsa-miR-4799-5p hsa-miR-126-5p hsa-miR-6848-5p hsa-miR-6804-5p hsa-miR-141-3p hsa-miR-616-3p hsa-miR-6889-5p hsa-miR-7847-3p hsa-miR-889-3p hsa-miR-3128 hsa-miR-106b-5p hsa-miR-766-5p hsa-miR-299-5p hsa-miR-4795-3p hsa-miR-6072 hsa-miR-6883-5p hsa-miR-4756-5p hsa-miR-548ah-5p hsa-miR-3659
hsa-miR-526b-3p hsa-miR-140-5p hsa-miR-4302 hsa-miR-4418 hsa-miR-1297 hsa-miR-216a-5p hsa-miR-4443 hsa-miR-3121-3p hsa-miR-138-1-3p hsa-miR-6886-5p hsa-miR-200a-3p hsa-miR-18a-5p hsa-miR-6783-3p hsa-miR-5693 hsa-miR-4645-3p hsa-miR-7111-5p hsa-miR-4728-5p hsa-miR-27a-3p hsa-miR-338-3p hsa-miR-4448 hsa-miR-541-5p hsa-miR-3616-3p hsa-miR-5089-3p hsa-miR-1910-3p hsa-miR-4263
hsa-miR-671-5p hsa-miR-526b-5p hsa-miR-4651 hsa-miR-3615 hsa-miR-3941 hsa-miR-150-5p hsa-miR-544b hsa-miR-429 hsa-miR-665 hsa-miR-5681a hsa-miR-519c-3p hsa-miR-3667-3p hsa-miR-5193 hsa-miR-3616-5p hsa-miR-1227-3p hsa-miR-3924 hsa-miR-214-3p hsa-miR-423-5p hsa-miR-433-3p hsa-miR-3152-3p hsa-miR-4534 hsa-miR-8089 hsa-miR-4315 hsa-miR-3191-3p hsa-miR-6721-5p
hsa-miR-10a-3p hsa-miR-1185-2-3p hsa-miR-5787 hsa-miR-363-5p hsa-miR-6737-5p hsa-miR-185-3p hsa-miR-373-5p hsa-miR-6894-5p hsa-miR-4671-3p hsa-miR-93-5p hsa-miR-155-5p hsa-miR-6745 hsa-miR-6748-3p hsa-miR-6730-5p hsa-miR-4271 hsa-miR-4441 hsa-miR-4509 hsa-miR-107 hsa-miR-654-5p hsa-miR-509-3-5p hsa-miR-5692a hsa-miR-218-5p hsa-miR-498-5p hsa-miR-513c-3p hsa-miR-6867-5p
hsa-miR-371a-5p hsa-miR-6743-5p hsa-miR-6818-5p hsa-miR-149-5p hsa-miR-6812-3p hsa-miR-4667-3p hsa-miR-5010-5p hsa-miR-484 hsa-miR-6846-5p hsa-miR-222-3p hsa-miR-5094 hsa-miR-4324 hsa-miR-656-5p hsa-miR-4524b-3p hsa-miR-2277-5p hsa-miR-6734-5p hsa-miR-7106-5p hsa-miR-4481 hsa-miR-574-3p hsa-miR-505-3p hsa-miR-6747-5p hsa-miR-432-5p hsa-miR-6785-5p hsa-miR-424-5p hsa-miR-122-5p
hsa-miR-4268 hsa-miR-4525 hsa-miR-8485 hsa-miR-6756-5p hsa-miR-30a-3p hsa-miR-362-3p hsa-miR-129-5p hsa-miR-4464 hsa-miR-20a-5p hsa-miR-4662a-5p hsa-miR-4748 hsa-miR-3944-5p hsa-let-7b-5p hsa-miR-3064-3p hsa-miR-579-3p hsa-miR-217-5p hsa-miR-6733-5p hsa-miR-6764-5p hsa-miR-6834-5p hsa-miR-542-3p hsa-miR-151a-3p hsa-miR-374b-5p hsa-miR-6083 hsa-miR-5700 hsa-miR-4524a-3p
hsa-miR-142-5p hsa-miR-301a-3p hsa-miR-1305 hsa-miR-4329 hsa-miR-3202 hsa-miR-4423-5p hsa-miR-4664-5p hsa-miR-5696 hsa-miR-6852-3p hsa-miR-6511a-5p hsa-miR-6880-5p hsa-miR-7155-5p hsa-miR-208b-5p hsa-miR-335-3p hsa-miR-7154-3p hsa-miR-6841-5p hsa-miR-4668-3p hsa-miR-4709-3p hsa-miR-1321 hsa-miR-4692 hsa-miR-3907 hsa-miR-125a-5p hsa-miR-6733-3p hsa-miR-5699-3p hsa-miR-7850-5p
hsa-miR-520a-5p hsa-miR-410-3p hsa-miR-7109-5p hsa-miR-153-5p hsa-miR-4484 hsa-miR-210-3p hsa-miR-130a-3p hsa-miR-6815-3p hsa-miR-627-5p hsa-miR-603 hsa-miR-3144-5p hsa-miR-625-3p hsa-miR-4499 hsa-miR-4463 hsa-miR-4713-3p hsa-miR-6835-5p hsa-miR-328-5p hsa-miR-4716-3p hsa-miR-4789-5p hsa-miR-1915-3p hsa-miR-4504 hsa-miR-4761-3p hsa-miR-4797-3p hsa-miR-100-5p hsa-miR-548an
hsa-miR-6089 hsa-miR-6879-3p hsa-miR-25-3p hsa-miR-3668 hsa-miR-3666 hsa-miR-4796-5p hsa-miR-6887-5p hsa-miR-595 hsa-miR-211-3p hsa-miR-6891-5p hsa-miR-149-3p hsa-miR-106a-5p hsa-miR-4690-5p hsa-miR-5681b hsa-miR-200c-3p hsa-miR-331-3p hsa-miR-4649-5p hsa-miR-6875-5p hsa-miR-589-3p hsa-miR-6825-5p hsa-miR-4776-5p hsa-miR-4514 hsa-miR-4479 hsa-miR-4668-5p hsa-miR-18b-5p
hsa-miR-4323 hsa-miR-6806-5p hsa-miR-6885-3p hsa-miR-5087 hsa-miR-4743-5p hsa-miR-656-3p hsa-miR-106a-3p hsa-miR-497-3p hsa-miR-576-5p hsa-miR-6808-5p hsa-miR-15b-5p hsa-let-7f-2-3p hsa-miR-106b-3p hsa-miR-548t-5p hsa-miR-6515-5p hsa-miR-6799-5p hsa-miR-200c-5p hsa-miR-6742-5p hsa-miR-374a-5p hsa-miR-937-5p hsa-miR-5698 hsa-miR-590-3p hsa-miR-6887-3p hsa-miR-615-3p hsa-miR-324-5p
hsa-miR-3074-3p hsa-miR-765 hsa-miR-96-5p hsa-miR-3173-3p hsa-miR-513a-3p hsa-miR-4758-5p hsa-miR-8080 hsa-miR-6794-5p hsa-miR-4745-5p hsa-miR-3184-3p hsa-miR-6823-5p hsa-miR-4421 hsa-miR-6828-5p hsa-miR-6768-5p hsa-miR-4744 hsa-miR-6742-3p hsa-miR-4295 hsa-miR-7845-5p hsa-miR-1250-3p hsa-miR-301b-3p hsa-miR-4264 hsa-miR-4735-3p hsa-miR-2682-5p hsa-miR-4776-3p hsa-miR-4287
hsa-miR-486-3p hsa-miR-8055 hsa-miR-3662 hsa-miR-4731-5p hsa-miR-4760-5p hsa-miR-138-5p hsa-miR-329-5p hsa-miR-6734-3p hsa-miR-6852-5p hsa-miR-6812-5p hsa-miR-6868-3p hsa-miR-4700-5p hsa-miR-33a-5p hsa-miR-558 hsa-miR-6729-5p hsa-miR-541-3p hsa-miR-4790-5p hsa-miR-194-5p hsa-miR-4763-3p hsa-miR-208a-5p hsa-miR-3909 hsa-miR-608 hsa-miR-181b-5p hsa-miR-1343-3p hsa-miR-103a-3p
hsa-miR-657 hsa-miR-497-5p hsa-miR-3606-3p hsa-miR-568 hsa-miR-4270 hsa-miR-1277-5p hsa-miR-509-5p hsa-miR-181d-5p hsa-miR-3689c hsa-miR-20b-5p hsa-miR-199a-5p hsa-miR-573 hsa-miR-93-3p hsa-miR-4501 hsa-miR-548az-5p hsa-miR-122b-5p hsa-miR-1200 hsa-miR-6795-5p hsa-miR-4729 hsa-miR-525-5p hsa-miR-5011-5p hsa-miR-6772-3p hsa-miR-4667-5p hsa-miR-125b-5p hsa-miR-145-3p
hsa-miR-7152-5p hsa-miR-200b-3p hsa-miR-3180-5p hsa-miR-3689b-3p hsa-miR-873-5p hsa-miR-483-5p hsa-miR-145-5p hsa-miR-574-5p hsa-miR-4652-5p hsa-miR-92a-3p hsa-miR-9500 hsa-miR-500b-3p hsa-miR-193b-3p hsa-miR-4487 hsa-miR-488-3p hsa-miR-3619-3p hsa-miR-34b-5p hsa-miR-4697-3p hsa-miR-4789-3p hsa-miR-4723-5p hsa-miR-182-5p hsa-miR-17-5p hsa-miR-199b-5p hsa-miR-329-3p hsa-miR-409-3p
hsa-miR-144-3p hsa-miR-4742-3p hsa-miR-4469 hsa-miR-6810-5p hsa-miR-520e-3p hsa-miR-1185-1-3p hsa-miR-4701-5p hsa-miR-376a-5p hsa-miR-143-5p hsa-miR-216b-5p hsa-miR-30b-3p hsa-miR-548c-3p hsa-miR-664b-3p

microRNA set: regulation of glycolytic process (GO:0006110)
